GO term: PcG protein complex
Species: Mus musculus
Database: Gene Ontology annotations
Description: A chromatin-associated multiprotein complex containing Polycomb Group proteins. In Drosophila, Polycomb group proteins are involved in the long-term maintenance of gene repression, and PcG protein complexes associate with Polycomb group response elements (PREs) in target genes to regulate higher-order chromatin structure.
Identifier: GO:0031519
Synonyms: Polycomb Group protein complex
Parent terms: is a nuclear protein-containing complex
Child terms with annotated genes: ESC/E(Z) complex (18); PRC1 complex (18); PR-DUB complex (4)
Aspect: cellular component
Evidence codes: IBA biological aspect of ancestor; IDA direct assay; IEA electronic annotation; ISO sequence orthology; ISS sequence or structural similarity

Genes annotated directly (25):
- Phc2 (polyhomeotic 2): part of, ISO
- Suz12 (SUZ12 polycomb repressive complex 2 subunit): part of, IDA PMID:21874018
- Yy2 (Yy2 transcription factor): part of, IBA
- Csnk2a1 (casein kinase 2, alpha 1 polypeptide): colocalizes with, ISS; ISO
- Phc3 (polyhomeotic 3): part of, IDA (part of femur) PMID:17001316; IEA; ISO
- Zfp143 (zinc finger protein 143): part of, IBA
- Pcgf1 (polycomb group ring finger 1): part of, IDA PMID:28596365; ISS; IEA; ISO
- Scml2 (Scm polycomb group protein like 2): part of, ISO
- Pcgf2 (polycomb group ring finger 2): part of, IDA PMID:28596365; ISO
- Csnk2a2 (casein kinase 2, alpha prime polypeptide): colocalizes with, IEA; ISO
- Cbx2 (chromobox 2): part of, IDA PMID:17001316; IDA (part of femur) PMID:9312051; IEA; ISO
- Rnf2 (ring finger protein 2): part of, IDA PMID:16624538; IDA PMID:28596365; IBA; IEA; 1 more
- Ring1 (ring finger protein 1): part of, IDA PMID:16624538; IDA PMID:9312051; IBA; IEA; 1 more
- Yy1 (YY1 transcription factor): part of, IDA PMID:16624538; IDA (part of femur) PMID:17001316; IBA
- Csnk2b (casein kinase 2, beta polypeptide): colocalizes with, ISS; IEA; ISO
- Zfp42 (zinc finger protein 42): part of, IBA
- Pcgf6 (polycomb group ring finger 6): part of, IDA PMID:28596365; ISS; IEA; ISO
- Ezh2 (enhancer of zeste 2 polycomb repressive complex 2 subunit): part of, IDA PMID:21874018
- Cbx4 (chromobox 4): part of, ISS; IEA; ISO
- Pcgf5 (polycomb group ring finger 5): part of, IDA PMID:28596365; ISS; IEA; ISO
- Bmi1 (Bmi1 proto-oncogene, polycomb ring finger): part of, IDA PMID:16624538; IEA; ISO
- Cbx7 (chromobox 7): part of, ISS; ISO
- Pcgf3 (polycomb group ring finger 3): part of, IDA PMID:28596365; ISS; IEA; ISO
- Cbx6 (chromobox 6): part of, ISS; IEA; ISO
- Ubap2l (ubiquitin-associated protein 2-like): part of, ISO; IBA

Genes annotated directly: part of, IEA; ISO (5):
- Cbx8 (chromobox 8)
- Kdm2b (lysine (K)-specific demethylase 2B)
- Skp1 (S-phase kinase-associated protein 1)
- Rybp (RING1 and YY1 binding protein)
- Phc1 (polyhomeotic 1)

Further genes annotated to more specific terms (22):
- 9630013A20Rik (RIKEN cDNA 9630013A20 gene)
- Aebp2 (AE binding protein 2)
- Asxl1 (ASXL transcriptional regulator 1)
- Asxl2 (ASXL transcriptional regulator 2)
- Asxl3 (ASXL transcriptional regulator 3)
- Bap1 (Brca1 associated protein 1)
- Chaer1 (cardiac hypertrophy associated epigenetic regulator 1)
- Dnmt3l (DNA methyltransferase 3-like)
- Eed (embryonic ectoderm development)
- Epop (elongin BC and polycomb repressive complex 2 associated protein)
- Ezh1 (enhancer of zeste 1 polycomb repressive complex 2 subunit)
- Hdac2 (histone deacetylase 2)
- Jarid2 (jumonji and AT-rich interaction domain containing 2)
- Mtf2 (metal response element binding transcription factor 2)
- Phf1 (PHD finger protein 1)
- Phf19 (PHD finger protein 19)
- Rbbp4 (retinoblastoma binding protein 4, chromatin remodeling factor)
- Rbbp7 (retinoblastoma binding protein 7, chromatin remodeling factor)
- Samd11 (sterile alpha motif domain containing 11)
- Samd7 (sterile alpha motif domain containing 7)
- Sirt1 (sirtuin 1)
- Trim37 (tripartite motif-containing 37)
